RNA polymerase II core complex assembly
Caenorhabditis elegans, Gene Ontology annotations

The aggregation, arrangement and bonding together of a set of components to form the eukaryotic RNA polymerase II core complex.

Identifier: GO:1990114
Synonyms: DNA-directed RNA polymerase II, core complex assembly
Parent terms: is a protein-containing complex assembly
Aspect: biological process
Evidence codes: IBA biological aspect of ancestor

Genes annotated directly (2):
- F35H10.6 (Spindle and kinetochore-associated protein 2): involved in, IBA
- pfd-5 (putative prefoldin subunit 5): involved in, IBA
